# INTS13 (integrator complex subunit 13)

Organism: Homo sapiens
Source: ChIP-Atlas target genes
Method: ChIP-seq peaks within 1 kb of the transcription start site, averaged over public experiments; at most 1,000 genes are listed

Genes ranked by mean peak score (1000):
GET4, LAMP1, WASHC2A, WASHC2C, AP5Z1, HEXA, ATP6V0D1, AMDHD2, BAX, MCOLN1, CLCN7, UBE2Q1, NAGPA, KAT5, MTHFR, CLCN6, RPUSD4, SIRAL1, RAD9A, SLC35A5, ATG3, TRMO, CUTA, ZBTB40, SPNS1,
MARCHF8, GTPBP6, ILF3, CDK4, KLHL12, RCBTB1, SIRT1, SUMF1, NEURL2, CTSA, KDM4A, NUP188, DOLK, SYNRG, SPPL3, RRAGC, TRAPPC2L, GALNS, SLC38A7, TM2D1, IGF2R, RMND1, DCPH1, MFSD1, BLOC1S1,
CEP162, PLD3, C19orf47, WDR62, THAP8, ATP6V1G1, RIMOC1, PIP4P1, ANO10, ABHD5, TMEM116, ERP29, OSGEP, APEX1, TAF8, TBC1D30, GNS, KDM4C, AFF4, HAGH, FAHD1, HPS5, GTF2H1, TSR3, GNPTG,
CLN3, SGO1, LRRC37A3, ZNF507, EIF4G1, COMMD9, CREBRF, FAM174C, COLEC11, SLC36A1, FAF1, TMEM42, DVL2, UBN1, GLYR1, ANKRD12, ARFGEF2, GBA1, ATP6V0B, COMMD8, RBM15B, ARHGAP12, MRPS18C, HELQ, STMN1,
ZNF292, PEPD, PDHX, APIP, VPS33A, G6PC3, NPTN, DOHH, EIF2D, DHDDS, VPS50, HEPACAM2, UBAP2L, LTAP1, RAD23A, MTRNR2L8, VPS11, GTF3C6, FNDC3A, EIF5A2, NFX1, ISCU, SLTM, UVRAG, TPP1,
ZZZ3, PGK1, TAF4, NAPA, MTDH, MORC2, SLC20A1, WDR74, VPS26A, CC2D1B, YARS2, FNIP1, MTRNR2L2, THAP5, DNAJB9, UQCRH, LRRC41, TOM1, LAMTOR1, MED28, NDUFB1, CPSF2, SLC61A1, SLC35B2, KANSL1L,
TMEM242, CACUL1, BLTP3B, COMMD4, USP47, ATP6V1E1, TEF, OSBPL8, WDR81, SFT2D3, TOP3A, SMCR8, NDUFAF5, ESF1, HPS1, WASHC5, NSMCE2, MKLN1, SLC71A1, MTCH1, CCDC9, SHPK, CTNS, PSMD8, ATP6V1H,
RETREG2, CNPPD1, ATP6V0E1, GTF2A1, WASHC4, TRAPPC8, DRC9, LMLN, DCK, ATXN3, SLC60A2, CCNT1, ATP6V1C1, SCAMP3, HNRNPH2, ODAD1, UBE2B, CDKL3, WWP2, BCL2L13, COX10, PCOTH, MIPEP, PRRC2C, PRPF3,
ACAD9, CDC25C, TAF12, RPL23, FAM53C, TSC2, NTHL1, GET3, XKR9, LACTB2, SC5D, RNMT, MIMS1, SDCBP2, GPATCH3, RCAN1, GFER, GSK3B, ZSCAN31, ZNF318, DCPS, NOL8, CENPP, SMG5, UBTD1,
MMS19, PTPDC1, AVPI1, HDAC4, MICOS13, HSD11B1L, MIEN1, SKAP2, ZBTB4, POLR2A, SBNO1, SDF4, B3GALT6, HSPBAP1, PIP5K1A, SOCS5, TTLL11, PRDX6, ASPSCR1, RAB22A, PLA2G6, SREBF2, MED13, TCF4, HNRNPM,
SNRNP48, LOC101928764, QTRT1, IP6K1, DPP7, OSBPL1A, UBXN1, PKN2, GTPBP8, THRAP3, NPL, GALT, GMFB, GATB, POLDIP3, SPRING1, RNFT2, SGTA, RPL13A, ATG14, VPS52, RPS18, LONP1, CATSPERD, EIF3B,
GRN, STX4, TNPO2, PEX7, SNAP29, PI4KA, RAB29, PDCD6IP, TIMM44, USE1, CALM1, KEAP1, ARMC9, PGBD4, EMC7, GAA, FDX2, LNPK, SEC22C, NUDCD3, DCAF8, ALDH4A1, HDGFL2, DYRK1A, SHPRH,
HMGCL, WDR17, DNAJC13, GABARAP, ZAR1L, BRCA2, SERF2, ZCWPW1, MEPCE, VPS8, LUC7L2, ALG1, SAXO1, RRAGA, USP1, B4GALT3, RCC1L, FMC1-LUC7L2, FMC1, PCIF1, SAE1, DFFA, MYDGF, TRPM7, NKTR,
SMNDC1, MEGF9, RAB24, PRELID1, ZC3H4, WDR6, TATDN1, NDUFB9, RRAGB, P4HA1, PPT1, RLF, UQCC6, TRIM37, MPI, RBM19, EIF4E, MICU1, GIGYF1, USP24, RAB21, ZC3H11A, OIP5, NUSAP1, TNKS2,
KLHL11, SEPTIN2, PPP1R8, HDLBP, MRPS35, TANGO6, PICALM, ATF1, RHEBL1, HSDL1, DNAAF1, UBAP2, TOPORS, TZMP1, NRAS, TUBGCP3, CDK7, PRMT3, RPS28, NDUFA7, DNPH1, H4C3, XRRA1, SPCS2, NIPSNAP1,
ASH1L, ARL2, TERF2IP, KARS1, HBS1L, ZCCHC3, NEU1, OTUD3, YAF2, MICU2, RBX1, DDX6, PACC1, GLUL, CAPN7, ZNF207, RUSC1, MYL12A, IER5, LEMD3, TP53RK, ORAI1, SLC35A4, APBB3, MAFG,
CACYBP, AARS2, NKIRAS1, SPRYD4, NR1D2, SEC11C, RABEP1, MLX, COA7, LZTFL1, LRCH3, SNRPE, GPN1, CCDC121, TEX10, BPGM, HOXA1, POLR1F, ASXL2, LMNB1, TMEM131, WDR82, YIPF6, DYM, SMPD1,
TBCEL-TECTA, TBCEL, IPO9, ANXA6, CCNG2, GADD45B, DNAJC25-GNG10, DNAJC25, YBX1, EEF1AKMT4-ECE2, EEF1AKMT4, ALG3, ZNF789, SNX8, EIF1B, ALDH3A2, SCFD1, SLC25A51, NHLRC2, DCLRE1A, SIRT4, ZNF621, SNX13, EIF2B5, RITA1,
DDX54, FOXRED2, LMTK2, BPTF, RMC1, RNF220, NARF, APC, ADK, RC3H2, RPS12, TTC17, PDP1, TDG, CNNM2, ZDHHC17, CTSD, CDIP1, GGA2, SLC16A13, CMTR2, YTHDF1, SLC26A2, ZNF84, ANGEL1,
HOXA4, CCDC43, SPG11, SIK3, ATG5, UTP20, VPS26C, CHAMP1, TNPO3, MTCH2, SETX, PHC2, PANK3, COQ5, TBC1D17, AKT1S1, GLT8D2, INSIG1, VMA12, POLDIP2, ZFTRAF1, LRRC37B, MRPL1, HCFC2, STK32C,
LRRC27, AKAP10, MTREX, DHX29, EEF1AKMT2, U2SURP, TIMM13, CUL5, TAB1, DGKH, SNX30, SLC25A26, CCNJ, ACBD6, SUPT16H, GZF1, MAPRE1, ATIC, PSMD5, FDXR, TXNDC15, SCPEP1, SUB1, TUBA1C, UNC79,
BTBD7, SUPV3L1, LATS1, MCM7, AP4M1, UBXN2B, ANAPC5, NUCLEOLIN, TUBB, BSG, PIAS2, KATNAL2, MFF, H4C15, H4C14, DGLUCY, KAT6A, HEXIM1, SMIM14, FAF2, BCL6, CD164, TMEM192, DUSP7, TBC1D13,
CD46, KPNA3, PRORP, PPP2R3C, CSRNP2, RNF169, TOR1A, TMEM181, PHC3, DCTN4, POLR2J3, EIF3F, ATF4, TSC1, GFI1B, SLC35D4, RNF146, RAB3GAP2, AMD1, SLC25A6, TIMELESS, INTS6, SOCS2, FLCN, EIF3A,
NDUFA9, AKAP3, SLC33A1, RPRD2, EPC1, NDUFS2, MORC3, SECISBP2, POLR3A, RPL22L1, PDPR, VGF, STXBP2, CRLS1, SPAG9, C12orf57, SRSF7, LRRC8D, MTM1, GPX1, VPS16, SF3B1, PCED1A, MKNK2, CARNMT1,
COMT, COMMD1, GTF2I, ACSL3, TOMM22, ZNF18, RNASEK, TTC3, PIGP, MTF2, CDCA4, ZNF280D, ZC3H18, STARD6, C18orf54, RPL3, MTRFR, SLC25A33, TPT1, ADPRS, EIF3K, NRBF2, TBK1, SRCAP, LOC730183,
C7orf25, UBFD1, EARS2, CAMTA1, REPIN1, DBR1, NKIRAS2, DNAJC7, FUBP3, ZMYM6, HINFP, COQ9, CIAPIN1, ZMAT1, GNA13, STK4, SRBD1, RPS27, CCNYL1, SLC16A1, HTRA2, DENND2D, SEH1L, WDFY1, RBBP6,
OAZ3, MRPL9, CCNL1, VAPA, BNIP2, STT3B, BZW1, PCNP, HMOX1, PDCD6, MAP4K1, SMURF2, CCDC91, PARP2, MPDU1, LOC100996842, RAD50, SDHC, DUSP1, NCOA6, VPS35L, UHRF2, MRPL36, KHDRBS1, GLMP,
TERF1, LRRK2, ZFYVE26, TBC1D5, TAF6L, OS9, E2F3, DNAJC16, SRSF3, ADAM10, RUFY1, NDUFB5, MRPL47, PTPN23, ADNP, COX5A, LATS2, WDFY2, ZMYND12, PPCS, CCDC30, UBAP1, KLF6, DENND6A, QKI,
LRPAP1, GID4, ATPAF2, TMEM126B, DLG2, RHEB, ST3GAL5, TIGD6, HMGXB3, WDR4, DLX2, SCAPER, BTBD1, TUBD1, RPS6KB1, UBE2S, DNAJB1, SMTN, UQCC2, SRSF4, UBA52, KIDINS220, CYP20A1, MRPL45, NAA60,
SCO2, DNAJC27, ELOVL4, MALT1, ZC3H6, MCCC1, INTS4, EEF1A1, ARMCX3, EMSY, NTMT1, CRY1, TBC1D15, PTBP1, TXNIP, PLBD2, TEN1, ACOX1, TMEM168, HMGN2, CENPM, M6PR, KLRG1, ATE1, NCOA3,
POLR2M, KDM1A, XRN2, UVSSA, GOSR1, UBIAD1, PSMD9, HPD, WDR43, ZNF254, ATP2B1, CCDC90B, DDX17, TAF5, TRIM25, BRWD1, TIMCC, CNOT4, LRRIQ3, FPGT-TNNI3K, FPGT, COX20, STXBP3, FBXW8, NPM1,
WDR90, ZFP91, HNRNPD, NFYC, KMT5B, INTS6L, MITD1, TCEANC, SRSF2, MFSD11, USP34, POLE3, C9orf43, TRIP6, POLI, SEC62, FER, RASSF5, PYCR2, SLMAP, SLC25A38, ZC3HC1, USO1, EIPR1, KPTN,
ZYX, TMEM126A, C19orf48P, GADD45GIP1, MATCAP2, ANLN, MRPS7, GGA3, NATD1, DUS3L, MRPL15, NUP50, VPS4B, TJAP1, AKR1A1, TRIM11, WBP2, STX6, NRL, OSTM1, GPHRA, CTNNB1, ATP13A3, EEF2, RCCD1,
OTUB1, FASN, TXNL1, FNDC3B, PHF3, SYK, LYSMD3, MRPL20, PRPSAP2, IPO4, TRMT6, MCM8, SNRPA, ACTMAP, TFAM, DCAF11, PLAUR, ING5, NAGLU, SLC49A4, HPS3, SLC35F6, FAM3C, MINDY2, PWP1,
DRAP1, C11orf68, CDKN2AIP, NOL11, NEMP1, YPEL5, PCBP1, DCP1A, CCDC59, USP9X, LRRC8B, CLTC, ADPGK, PRPF4, CDC26, ME1, SMYD4, RPA1, GADD45G, NUTM2E, ZBTB37, CLUH, IFT88, UBA3, RNF19A,
CDK20, CYCS, EXOC1, TAF6, CNPY4, NDUFA6, SFXN2, ARL3, ADIPOR2, ZNF775, BUB3, MAN2C1, KDM4B, GK, HIF1A, ING1, SLF2, FAM161B, COQ6, VPS37B, MAD2L1BP, RPL12, LRSAM1, CEP63, ANAPC13,
TAF13, NCAPD2, MRPL51, MRPL38, AKAP11, DGAT1, ARAP1, PEX3, ADAT2, CHAF1A, ERAL1, HNRNPF, RCC1, CCDC125, H4C11, NUDT9, RIDA, POP1, SRRD, HPS4, FAM131B, TMEM258, FEN1, SPRY2, PDIK1L,
SEC24C, DYNC2I2, SSNA1, ANAPC2, RBMXL1, KYAT3, AMMECR1L, C12orf43, MDM4, ZCCHC4, CORO7-PAM16, CORO7, GNPDA1, NAGK, TOGARAM1, KLHL28, ATXN7L2, SLC31A2, ITFG2, QRICH1, CLDND1, ITSN2, ABRACL, COMMD6, SRD5A1,
SCAP, CLN5, PSAP, ANKRD17, SAMM50, DEPDC1, ZDHHC12, HAPSTR1, ZNF425, ZNF398, TSLIG1, RBBP4, DUS4L-BCAP29, DUS4L, COG5, ERCC6L2, NXF1, TOLLIP, FAM168B, SLC9A8, WDR77, ATP5PB, UBE2D3, PCMT1, PRKAG1,
H4C12, DAD1, SLC25A32, DCAF13, THUMPD3, ZDHHC4, PRPF39, DDT, TMEM138, CYB561A3, DHRS13, ADAM17, SENP8, MYO9A, TTLL12, PTDSS1, MTERF3, BLOC1S2, NSRP1, XRCC5, ERCC5, TRPC4AP, RAB7A, SP4, RAB8A
